D-xylose 1-dehydrogenase (NADP+) activity
Drosophila melanogaster, Gene Ontology annotations

Catalysis of the reaction: D-xylose + NADP+ = D-xylono-1,5-lactone + H+ + NADPH.

Identifier: GO:0047837
Parent terms: is a oxidoreductase activity, acting on the CH-OH group of donors, NAD or NADP as acceptor
Aspect: molecular function
Evidence codes: IBA biological aspect of ancestor; IEA electronic annotation; ISS sequence or structural similarity

Genes annotated directly (3):
- CG3609 (uncharacterized protein): enables, IEA; ISS; IBA
- CG13280 (uncharacterized protein): enables, IEA; ISS; IBA
- CG3597 (uncharacterized protein): enables, IEA; ISS; IBA
